Organism: Rattus norvegicus
Source: miRDB v6.0
Method: targets predicted by MirTarget, scored from 50 to 100; a score above 80 is most likely real

Predicted targets, score 80 to 90 (37):
Ctbp2, Rfx1, Tbl1xr1, Cspp1, Spon1, Eif5a2, Gabrb3, Rbl2, Slc24a2, Gpr158, Prkca, 2010106E10Rikl, Snx27, Tsc22d1, Tbc1d5, Cntn3, Zc3h12d, Arhgap30, Fgfbp1, Mrm2, Gpr22, Sgcg, Tfap2a, Cox7a2l, Enpp4,
Ankrd29, Jrkl, C7h12orf75, Klk7, Ctnna2, Senp6, Tcf12, Selenop, Igf1, Enpp2, Dnaaf8, Plcb4

Predicted targets, score 90 to 100 (11):
Isca1, Arih1, Tmem185a, Bpnt2, Rock1, Hcrtr2, Kiaa0319, Cdadc1, Prss8, Lrrc4c, Uqcrb

microRNA: rno-miR-592
